GO term: clathrin coat
Species: Dictyostelium discoideum
Database: Gene Ontology annotations
Description: A membrane coat found on coated pits and some coated vesicles; consists of polymerized clathrin triskelions, each comprising three clathrin heavy chains and three clathrin light chains, linked to the membrane via one of the AP adaptor complexes.
Identifier: GO:0030118
Synonyms: clathrin cage
Parent terms: is a membrane coat
Child terms with annotated genes: clathrin vesicle coat (15); clathrin adaptor complex (16); clathrin coat of coated pit (9); clathrin complex (2)
Aspect: cellular component
Evidence codes: IDA direct assay

Genes annotated directly (2):
- chcA (clathrin heavy chain): part of, IDA PMID:9425628
- hipA (ENTH domain-containing protein): part of, IDA PMID:17971415

Further genes annotated to more specific terms (19):
- DDB_G0287325 (hypothetical protein)
- apm1 (clathrin-adaptor medium chain AP-1)
- ap2a1-2 (adaptor-related protein complex 2, alpha subunit)
- DDB_G0281235 (hypothetical protein)
- clmA (ANTH domain-containing protein)
- ap2s1 (adaptor-related protein complex 2, sigma 1 subunit)
- ap1g1 (AP-1 complex gamma 1 subunit)
- ap1b1 (adaptor-related protein complex 1, beta 1 subunit)
- DDB_G0270238 (hypothetical protein)
- apm2 (clathrin-adaptor medium chain AP-2)
- ap1s1 (adapter-related protein complex 1 sigma 1B subunit)
- epnA (hypothetical protein)
- DDB_G0285113 (hypothetical protein)
- ap4b1 (adaptor-related protein complex 4, beta 1 subunit)
- apm3 (clathrin-adaptor medium chain AP-3)
- apm4 (clathrin-adaptor medium chain AP-4)
- ap2a1-1 (adaptor-related protein complex 2, alpha subunit)
- clc (clathrin light chain)
- ap1s2 (sigma adaptin)
